Organism: Homo sapiens
Source: miEAA, miRPathDB GO Biological process mature

microRNAs (6):
hsa-miR-148a-3p, hsa-miR-186-5p, hsa-miR-210-3p, hsa-miR-221-3p, hsa-miR-30c-5p, hsa-miR-5683

microRNA set: regulation of attachment of spindle microtubules to kinetochore
